# MP:0005559 increased circulating glucose level

Organism: Mus musculus
Source: Enrichr library MGI Mammalian Phenotype 2017
Set type: genes associated with a phenotype

Genes (127):
- Abcc8 (ATP-binding cassette, sub-family C member 8)
- Adgrf5 (adhesion G protein-coupled receptor F5)
- Adipoq (adiponectin, C1Q and collagen domain containing)
- Adipor1 (adiponectin receptor 1)
- Adipor2 (adiponectin receptor 2)
- Afmid (arylformamidase)
- Ager (advanced glycosylation end product-specific receptor)
- Agpat2 (1-acylglycerol-3-phosphate O-acyltransferase 2)
- Alx3 (aristaless-like homeobox 3)
- Ank2 (ankyrin 2, brain)
- Bad (BCL2-associated agonist of cell death)
- Bbs4 (Bardet-Biedl syndrome 4)
- Bbs5 (Bardet-Biedl syndrome 5)
- Becn2 (beclin 2)
- Bglap (bone gamma carboxyglutamate protein)
- Bmp4 (bone morphogenetic protein 4)
- Bscl2 (BSCL2 lipid droplet biogenesis associated, seipin)
- Bzw2 (basic leucine zipper and W2 domains 2)
- Cacna1e (calcium channel, voltage-dependent, R type, alpha 1E subunit)
- Casp4 (caspase 4, apoptosis-related cysteine peptidase)
- Ccdc3 (coiled-coil domain containing 3)
- Ccdc80 (coiled-coil domain containing 80)
- CCL13
- Cdc20 (cell division cycle 20)
- Cebpa (CCAAT/enhancer binding protein alpha)
- Cep19 (centrosomal protein 19)
- Clock (clock circadian regulator)
- Cort (cortistatin)
- Cpe (carboxypeptidase E)
- Cpt1c (carnitine palmitoyltransferase 1c)
- Crebbp (CREB binding protein)
- Csf2 (colony stimulating factor 2 (granulocyte-macrophage))
- Cthrc1 (collagen triple helix repeat containing 1)
- Cxcr3 (C-X-C motif chemokine receptor 3)
- Cyb5r4 (cytochrome b5 reductase 4)
- Cyp19a1 (cytochrome P450, family 19, subfamily a, polypeptide 1)
- Ddr2 (discoidin domain receptor family, member 2)
- Esr1 (estrogen receptor 1 (alpha))
- Esr2 (estrogen receptor 2 (beta))
- Fgf21 (fibroblast growth factor 21)
- Foxo1 (forkhead box O1)
- Fto (FTO alpha-ketoglutarate dependent dioxygenase)
- Fus (fused in sarcoma)
- Gad2 (glutamic acid decarboxylase 2)
- Gcg (glucagon)
- Gipr (gastric inhibitory polypeptide receptor)
- Glis3 (GLIS family zinc finger 3)
- Glp1r (glucagon-like peptide 1 receptor)
- Gnas (GNAS complex locus)
- Gper1 (G protein-coupled estrogen receptor 1)
- Gpi1 (glucose-6-phosphate isomerase 1)
- Gpr12 (G-protein coupled receptor 12)
- Gpr26 (G protein-coupled receptor 26)
- Gprc6a (G protein-coupled receptor, family C, group 6, member A)
- Grhl3 (grainyhead like transcription factor 3)
- Gstt1 (glutathione S-transferase, theta 1)
- Herpud1 (homocysteine-inducible, endoplasmic reticulum stress-inducible, ubiquitin-like domain member 1)
- Hmgn3 (high mobility group nucleosomal binding domain 3)
- Hsf2bp (heat shock transcription factor 2 binding protein)
- Icam1 (intercellular adhesion molecule 1)
- Igfbp3 (insulin-like growth factor binding protein 3)
- Il4 (interleukin 4)
- Il6 (interleukin 6)
- INS
- Irs4 (insulin receptor substrate 4)
- Itgb2 (integrin beta 2)
- Kdm3a (lysine (K)-specific demethylase 3A)
- Kif1b (kinesin family member 1B)
- Kiss1r (KISS1 receptor)
- Mafa (MAF bZIP transcription factor A)
- Kmt2b (lysine (K)-specific methyltransferase 2B)
- Ldlr (low density lipoprotein receptor)
- Lep (leptin)
- Lepr (leptin receptor)
- Lpin1 (lipin 1)
- Gck (glucokinase)
- Gckr (glucokinase regulatory protein)
- Mapkapk2 (MAP kinase-activated protein kinase 2)
- Mgat4a (mannoside acetylglucosaminyltransferase 4, isoenzyme A)
- Mgat5b (mannoside acetylglucosaminyltransferase 5, isoenzyme B)
- Mgmt (O-6-methylguanine-DNA methyltransferase)
- Mir375 (microRNA 375)
- Mlxipl (MLX interacting protein-like)
- Mpg (N-methylpurine-DNA glycosylase)
- Mtss2 (MTSS I-BAR domain containing 2)
- Ncor2 (nuclear receptor co-repressor 2)
- Neurog3 (neurogenin 3)
- Noct (nocturnin)
- Nos3 (nitric oxide synthase 3, endothelial cell)
- Npy6r (neuropeptide Y receptor Y6)
- Nr1i3 (nuclear receptor subfamily 1, group I, member 3)
- Nuak2 (NUAK family, SNF1-like kinase, 2)
- Onecut1 (one cut domain, family member 1)
- Osmr (oncostatin M receptor)
- P2ry13 (purinergic receptor P2Y, G-protein coupled 13)
- Pfkm (phosphofructokinase, muscle)
- Pik3c2g (phosphatidylinositol-4-phosphate 3-kinase catalytic subunit type 2 gamma)
- Pik3cb (phosphatidylinositol-4,5-bisphosphate 3-kinase catalytic subunit beta)
- Pomc (pro-opiomelanocortin-alpha)
- Pparg (peroxisome proliferator activated receptor gamma)
- Ppm1l (protein phosphatase 1 (formerly 2C)-like)
- Pradc1 (protease-associated domain containing 1)
- Prex2 (phosphatidylinositol-3,4,5-trisphosphate-dependent Rac exchange factor 2)
- Prkdc (protein kinase, DNA activated, catalytic polypeptide)
- Rarres2 (retinoic acid receptor responder (tazarotene induced) 2)
- Rgs10 (regulator of G-protein signalling 10)
- Rims2 (regulating synaptic membrane exocytosis 2)
- Rps6ka3 (ribosomal protein S6 kinase A3)
- Sidt2 (SID1 transmembrane family, member 2)
- Sim1 (single-minded family bHLH transcription factor 1)
- Slc27a5 (solute carrier family 27 (fatty acid transporter), member 5)
- Slc2a4 (solute carrier family 2 (facilitated glucose transporter), member 4)
- Slc30a8 (solute carrier family 30 (zinc transporter), member 8)
- Slc9b2 (solute carrier family 9, subfamily B (NHA2, cation proton antiporter 2), member 2)
- Smc6 (structural maintenance of chromosomes 6)
- Socs2 (suppressor of cytokine signaling 2)
- Steap3 (STEAP family member 3)
- Syk (spleen tyrosine kinase)
- Tbx19 (T-box 19)
- Tcf7l2 (transcription factor 7 like 2, T cell specific, HMG box)
- Terf2ip (telomeric repeat binding factor 2, interacting protein)
- Thra (thyroid hormone receptor alpha)
- Tnfaip1 (tumor necrosis factor, alpha-induced protein 1 (endothelial))
- Trhr (thyrotropin releasing hormone receptor)
- Vtcn1 (V-set domain containing T cell activation inhibitor 1)
- Wdtc1 (WD and tetratricopeptide repeats 1)
- Wfs1 (wolframin ER transmembrane glycoprotein)
